C4orf46
Homo sapiens, miEAA, NPInter precursor

microRNAs (8):
hsa-mir-148a hsa-mir-148b hsa-mir-448 hsa-mir-32 hsa-mir-411 hsa-mir-6807 hsa-mir-216b hsa-mir-194-2
